Organism: Homo sapiens
Source: Harmonizome dataset HMDB Metabolites of Enzymes
Set type: metabolite
Association: protein-metabolite associations by manual literature curation
Measurement: association by literature curation

Genes (8):
- MGLL (monoglyceride lipase)
- MOGAT2 (monoacylglycerol O-acyltransferase 2)
- MOGAT3 (monoacylglycerol O-acyltransferase 3)
- AGK (acylglycerol kinase)
- ACP6 (acid phosphatase 6, lysophosphatidic)
- ENPP6 (ectonucleotide pyrophosphatase/phosphodiesterase 6)
- MOGAT1 (monoacylglycerol O-acyltransferase 1)
- LIPE (lipase E, hormone sensitive type)

Gene set: MG(0:0/16:0/0:0)
Link: http://www.hmdb.ca/metabolites/HMDB11533
